Organism: Homo sapiens
Source: MSigDB 2026.2.Hs, Human Phenotype Ontology

Members (294):
ABL1 ACBD6 ACTB AGL AGO2 AHDC1 ALKBH8 ALMS1 ANKRD17 AP1S2 ARNT2 ASH1L ASXL3 ATAD3A ATN1 ATXN7L3 BAP1 BBS2 BBS7 BCR BICRA BORCS8 BPTF BRCC3 BUD13
CACNA1G CAMK2B CAMTA1 CAPRIN1 CARS1 CASZ1 CDH2 CDKL5 CENPF CEP57 CHN1 CILK1 CNOT3 COA3 COL3A1 COL5A1 COX5A COX8A CRB1 CREBBP CRKL CRPPA CTBP1 CTCF DCPS
DHPS DIS3L2 DLK1 DNA2 DNAJC21 DNM1L DPH5 DPYD DPYSL5 DYRK1A EBF3 EDEM3 EEF1A2 EIF5A ELFN1 EMC1 EP300 EPB41L1 ERCC1 ERCC2 ERCC4 ERCC6 ERCC8 EXOSC2 EXTL3
FAM177A1 FARSA FARSB FBN1 FBXO11 FBXO31 FEM1B FIBP FMR1 FOXF1 FRYL GABRD GATA4 GATAD2B GJA1 GJA5 GJA8 GLYCTK GNB2 GNS GORAB GPKOW GRIA3 GRIN1 GSC
GTF2H4 H3-3A H4C5 HACE1 HDAC4 HDAC8 HECW2 HHAT HMGA2 HNRNPC HS6ST2 HSPG2 HUWE1 HYLS1 IARS2 IFT56 IGF1R IKZF2 IPO8 JAG1 JARID2 KAT6A KCNAB2 KCNK3 KCNK4
KDM2B KDM5C KDM6B KIDINS220 KIF7 KMT2B KMT2E KNSTRN LARP7 LAS1L LEMD3 LIFR LRRC8C LUZP1 MAD1L1 MAFB MAPK1 MARK2 MED12L MED16 MEF2C MEG3 MEIS2 MIPEP MMP23B
MSL2 MSL3 MYH3 MYT1L NAA10 NALCN NDP NEDD4L NF1 NFIX NGF NOVA2 NTRK1 OCRL ODC1 OPHN1 ORAI1 OSGEP PAK1 PAK3 PAN2 PDCD6IP PDPN PGAP1 PHF6
PHIP PIEZO2 PIGU PIGY PIK3CA PIK3CD PIK3R1 PLAA PLAAT3 PLEC PLP1 POC1A POLR1A POLR3A POU1F1 POU4F1 PPP2R5C PPP2R5D PRDM16 PRKCZ PRKDC PRMT7 PRPS1 PRR12 PSMD12
PUF60 PUS7 PYCR1 RAB3GAP1 RAB3GAP2 RAI1 RALGAPA1 RARS2 RBSN RECQL RERE RHOBTB2 RNF2 RNU2-2 RNU4-2 RNU5B-1 RTL1 SALL4 SATB2 SCN4A SEPHS1 SEPTIN9 SETBP1 SETD1A SH3PXD2B
SHANK3 SIN3A SKI SLC32A1 SLC35A1 SLC9A6 SLC9A7 SMAD4 SMC1A SNRPN SON SPEN SPIN4 SPOP SPTBN1 SRC SRCAP SRRM2 SSR4 STAG1 STAT3 STIM1 SUOX SYNGAP1 TAF1
TAF4 TAFAZZIN TBC1D20 TBC1D32 TBC1D7 TBCB TBCD TBCE TBCK TBL1XR1 TBX15 TCF20 TCF4 TGFB2 THOC6 TMEM237 TMEM67 TMEM94 TOGARAM1 TPR TPRKB TRIM8 TRIP13 TRPM3 TRRAP
TTI2 UBAP2L UBE2A UBE3A UBE4B UGDH UNC13A WAC WASF1 WDR26 WDR83OS WSB2 XRCC4 YARS1 ZBTB20 ZC4H2 ZEB2 ZNF668 ZPR1

Gene list: HP_DEEPLY_SET_EYE
Deeply set eye. An eye that is more deeply recessed into the plane of the face than is typical. [PMID:19125427]
Exact source: HP:0000490
